regulation of protein ubiquitination
Bos taurus, Gene Ontology annotations

Any process that modulates the frequency, rate or extent of the addition of ubiquitin groups to a protein.

Identifier: GO:0031396
Parent terms: is a regulation of protein modification by small protein conjugation or removal
Regulates: regulates protein ubiquitination
Child terms with annotated genes: negative regulation of protein ubiquitination (41); positive regulation of protein ubiquitination (43); regulation of protein autoubiquitination (2); regulation of protein monoubiquitination (3); regulation of protein polyubiquitination (15)
Aspect: biological process
Evidence codes: IEA electronic annotation

Genes annotated directly: involved in, IEA (4):
- DAXX (death domain associated protein)
- DCUN1D1 (defective in cullin neddylation 1 domain containing 1)
- MTBP (MDM2 binding protein)
- UBQLN1 (ubiquilin 1)

Further genes annotated to more specific terms (82):
- ADGRB1 (adhesion G protein-coupled receptor B1)
- AKT1 (AKT serine/threonine kinase 1)
- AMER1 (APC membrane recruitment protein 1)
- ANGPT1 (angiopoietin 1)
- AXIN1 (axin 1)
- BAG2 (BAG cochaperone 2)
- BAG5 (BAG cochaperone 5)
- BEX3 (brain expressed X-linked 3)
- BIRC2 (baculoviral IAP repeat containing 2)
- BIRC3 (baculoviral IAP repeat containing 3)
- BIRC7 (baculoviral IAP repeat containing 7)
- BMI1 (BMI1 proto-oncogene, polycomb ring finger)
- CAMLG (calcium modulating ligand)
- CDK1 (cyclin dependent kinase 1)
- CDK5RAP3 (CDK5 regulatory subunit associated protein 3)
- CEP63 (centrosomal protein 63)
- CEP78 (centrosomal protein 78)
- CHP1 (calcineurin like EF-hand protein 1)
- COMMD1 (copper metabolism domain containing 1)
- CRY1 (cryptochrome circadian regulator 1)
- CUL3 (cullin 3)
- DERL1 (derlin 1)
- FANCM (FA complementation group M)
- FBXO33 (F-box protein 33)
- FBXO4 (F-box protein 4)
- FBXW7 (F-box and WD repeat domain containing 7)
- FKBP1A (FKBP prolyl isomerase 1A)
- FOXF2 (forkhead box F2)
- GABARAP (GABA type A receptor-associated protein)
- GPS2 (G protein pathway suppressor 2)
- GSK3B (glycogen synthase kinase 3 beta)
- GTPBP4 (GTP binding protein 4)
- HDAC3 (histone deacetylase 3)
- HDAC8 (histone deacetylase 8)
- HSPA5 (heat shock protein family A (Hsp70) member 5)
- INAVA (innate immunity activator)
- ISG15 (ISG15 ubiquitin like modifier)
- IVNS1ABP (influenza virus NS1A binding protein)
- KCTD10 (potassium channel tetramerization domain containing 10)
- LAPTM5 (lysosomal protein transmembrane 5)
- LOC767968 (brain expressed X-linked 2)
- LRRK2 (leucine rich repeat kinase 2)
- MAD2L2 (mitotic arrest deficient 2 like 2)
- MARCHF7 (membrane associated ring-CH-type finger 7)
- MINAR1 (membrane integral NOTCH2 associated receptor 1)
- N4BP1 (NEDD4 binding protein 1)
- NDFIP2 (Nedd4 family interacting protein 2)
- NOD2 (nucleotide binding oligomerization domain containing 2)
- NXN (nucleoredoxin)
- OGT (O-linked N-acetylglucosamine (GlcNAc) transferase)
- PARK7 (Parkinsonism associated deglycase)
- PARP10 (poly(ADP-ribose) polymerase family member 10)
- PEF1 (penta-EF-hand domain containing 1)
- PHF23 (PHD finger protein 23)
- PPIA (peptidylprolyl isomerase A)
- PRICKLE1 (prickle planar cell polarity protein 1)
- PRKCE (protein kinase C epsilon)
- PRKCG (protein kinase C gamma)
- PRMT3 (protein arginine methyltransferase 3)
- PSMD10 (proteasome 26S subunit, non-ATPase 10)
- PTPN22 (protein tyrosine phosphatase non-receptor type 22)
- RIPK2 (receptor interacting serine/threonine kinase 2)
- SENP2 (SUMO specific peptidase 2)
- SIRT7 (sirtuin 7)
- SPOPL (speckle type BTB/POZ protein like)
- SPRTN (SprT-like N-terminal domain)
- SPRY2 (sprouty RTK signaling antagonist 2)
- SPSB4 (splA/ryanodine receptor domain and SOCS box containing 4)
- SVBP (small vasohibin binding protein)
- TBC1D7 (TBC1 domain family member 7)
- TCF25 (transcription factor 25)
- TNFAIP3 (TNF alpha induced protein 3)
- TRIB3 (tribbles pseudokinase 3)
- TTC36 (tetratricopeptide repeat domain 36)
- UBB (ubiquitin B)
- UBE2S (ubiquitin conjugating enzyme E2 S)
- UBXN1 (UBX domain protein 1)
- UFL1 (UFM1 specific ligase 1)
- USP4 (ubiquitin specific peptidase 4)
- VPS28 (VPS28 subunit of ESCRT-I)
- WFS1 (wolframin ER transmembrane glycoprotein)
- WNK1 (WNK lysine deficient protein kinase 1)
